SOX3 (SRY-box transcription factor 3)
Homo sapiens, TFLink, small- and large-scale evidence

Targets (92):
AGR3, AKAP13, ALOXE3, ANKS4B, AP2S1, ARPC4, ARRDC3, ATP10B, ATP5PB, ATPSCKMT, C1orf226, CAND1, CCDC163, CCDC192, CCT5, CDK12, CFAP70, CHCHD3, COPS5, CSPP1, CYB5D1, DMXL2, EID1, EIF3B, ENC1,
ERCC6L2, FEM1A, GANC, GCNT3, GOLIM4, HDGF, HEG1, HMGCR, HNMT, LARS1, LSM11, LSM4, LSM8, MAT2B, MBP, MED1, MEF2C, MMACHC, NAA38, NCOA4, NFKBIZ, NKTR, NME1, NME2, PDHX,
PHF12, PIGB, PIP5K1B, PIPOX, PLBD1, PLK2, PPIP5K2, PRCC, PRH1, PRKCI, PRR4, PYROXD1, RAB11A, RBBP5, RBM39, RIOK1, RNF167, RNFT1, RPA3, RPL17, RPL17-C18orf32, SAMD9, SH3RF2, SHC4, SLC25A11,
SNX8, SPDL1, SPINK5, STRIP1, TANK, TAS2R14, THG1L, TMED9, TMEM94, TUBGCP5, WDR77, YLPM1, ZFAND6, ZNF217, ZNF410, ZW10, ZZZ3
